Organism: Homo sapiens
Source: MSigDB 2026.2.Hs, GO biological process

Members (32):
AKT1, ANKRD13C, BCL2, BCL2L1, BMF, BRMS1, CAV1, CEACAM5, CEACAM6, CRYBA1, DAPK2, IKBKG, ITGA5, ITGB1, MAP3K7, MCL1, MTOR, MYBBP1A, NOTCH1, NTRK2, PIK3CA, PIK3R3, PTK2, PTRH2, SIK1,
SNAI2, SRC, STK11, TLE1, TLE5, TSC2, ZNF304

Set: GOBP_ANOIKIS
anoikis
Exact source: GO:0043276
